Cell type: Immune cell, Skin
Species: Mus musculus
Database: CellMarker 2.0
Cell Ontology: CL:0000738
Papers: OVOL1 Regulates Psoriasis-Like Skin Inflammation and Epidermal Hyperplasia. The Journal of investigative dermatology 2020 (PMID 33333123)
Tissue: Skin
Condition: normal

Marker genes (3):
- Cd3g (CD3 antigen, gamma polypeptide): experiment (PMID 33333123)
- Ptprc (protein tyrosine phosphatase receptor type C): experiment (PMID 33333123)
- Il1b (interleukin 1 beta): experiment (PMID 33333123)
